Organism: Homo sapiens
Source: Rat Genome Database disease ontology annotations
Evidence codes: EXP inferred from experiment; IAGP association of genotype and phenotype; ISO sequence orthology

Genes annotated directly (143):
- HESX1 (HESX homeobox 1): IAGP from ClinVar PMID:19093031
- ERCC6L2 (ERCC excision repair 6 like 2): IAGP from ClinVar PMID:24507776
- NKX2-5 (NK2 homeobox 5): IAGP from ClinVar; IAGP from ClinVar PMID:10587520; IAGP from ClinVar PMID:18414213; 3 more
- RERE (arginine-glutamic acid dipeptide repeats): IAGP from ClinVar PMID:25741868
- TCF20 (transcription factor 20): IAGP from ClinVar PMID:25741868
- MYO15A (myosin XVA): IAGP from ClinVar; IAGP from ClinVar PMID:21917145
- MINK1 (misshapen like kinase 1): IAGP from ClinVar PMID:25741868
- EVC (EvC ciliary complex subunit 1): IAGP from ClinVar PMID:17576681
- UBA2 (ubiquitin like modifier activating enzyme 2): IAGP from ClinVar PMID:25741868
- NOG (noggin): IAGP from ClinVar PMID:25741868
- HDAC8 (histone deacetylase 8): IAGP from ClinVar PMID:25741868
- TRIO (trio Rho guanine nucleotide exchange factor): IAGP from ClinVar; IAGP from ClinVar PMID:25741868
- MID1 (midline 1): IAGP from ClinVar PMID:25741868
- ALX4 (ALX homeobox 4): IAGP from ClinVar PMID:19692347
- CLTC (clathrin heavy chain): IAGP from ClinVar PMID:25741868
- FGFR2 (fibroblast growth factor receptor 2): IAGP from ClinVar PMID:15523615
- CTNNB1 (catenin beta 1): IAGP from ClinVar PMID:25741868
- NUF2 (NUF2 component of NDC80 kinetochore complex): IAGP from ClinVar PMID:25741868
- CFTR (CF transmembrane conductance regulator): IAGP from ClinVar PMID:25741868
- TGFBR2 (transforming growth factor beta receptor 2): IAGP from ClinVar PMID:18781618
- SOS1 (SOS Ras/Rac guanine nucleotide exchange factor 1): IAGP from ClinVar PMID:17143282; IAGP PMID:17143285
- KMT2D (lysine methyltransferase 2D): IAGP from ClinVar PMID:25741868
- CARM1 (coactivator associated arginine methyltransferase 1): IAGP from ClinVar PMID:25741868
- RIT1 (Ras like without CAAX 1): IAGP from ClinVar PMID:23791108; IAGP from ClinVar PMID:25049390
- PHIP (PHIP subunit of CUL4-Ring ligase complex): IAGP from ClinVar PMID:25741868
- MYH11 (myosin heavy chain 11): IAGP from ClinVar PMID:25741868
- TBR1 (T-box brain transcription factor 1): IAGP from ClinVar PMID:25741868
- SMC3 (structural maintenance of chromosomes 3): IAGP from ClinVar PMID:25741868
- CITED2 (Cbp/p300 interacting transactivator with ED-rich tail 2): IAGP from ClinVar PMID:25741868
- OPA1 (OPA1 mitochondrial dynamin like GTPase): IAGP from ClinVar PMID:25741868
- GATAD2B (GATA zinc finger domain containing 2B): IAGP from ClinVar PMID:11756549; IAGP from ClinVar PMID:25741868
- OBSL1 (obscurin like cytoskeletal adaptor 1): IAGP from ClinVar PMID:25741868
- WWOX (WW domain containing oxidoreductase): IAGP from ClinVar PMID:25741868
- AFG3L2 (AFG3 like matrix AAA peptidase subunit 2): IAGP from ClinVar PMID:25741868
- CHD7 (chromodomain helicase DNA binding protein 7): IAGP from ClinVar PMID:16400610; IAGP from ClinVar PMID:16763960; IAGP from ClinVar PMID:25741868
- AUTS2 (activator of transcription and developmental regulator AUTS2): IAGP from ClinVar PMID:25741868
- ZFX (zinc finger protein X-linked): IAGP from ClinVar PMID:25741868
- PIAS3 (protein inhibitor of activated STAT 3): IAGP from ClinVar PMID:25741868
- NSD1 (nuclear receptor binding SET domain protein 1): IAGP from ClinVar PMID:15742365
- EP300 (EP300 lysine acetyltransferase): IAGP from ClinVar; IAGP from ClinVar PMID:25741868
- ZBTB10 (zinc finger and BTB domain containing 10): IAGP from ClinVar PMID:25741868
- MYT1L (myelin transcription factor 1 like): IAGP from ClinVar PMID:25741868
- CUL3 (cullin 3): IAGP from ClinVar PMID:28492532
- KRT9 (keratin 9): IAGP from ClinVar PMID:22262370
- KDM5C (lysine demethylase 5C): IAGP from ClinVar PMID:15586325
- HUWE1 (HECT, UBA and WWE domain containing E3 ubiquitin protein ligase 1): IAGP from ClinVar PMID:25741868
- CDK13 (cyclin dependent kinase 13): IAGP from ClinVar PMID:25741868
- PTDSS1 (phosphatidylserine synthase 1): IAGP from ClinVar PMID:25741868
- USP9X (ubiquitin specific peptidase 9 X-linked): IAGP from ClinVar PMID:25741868
- ASAH1 (N-acylsphingosine amidohydrolase 1): IAGP from ClinVar PMID:24355074
- CREBBP (CREB binding lysine acetyltransferase): IAGP from ClinVar; IAGP from ClinVar PMID:20684013; IAGP from ClinVar PMID:25741868
- PTPN11 (protein tyrosine phosphatase non-receptor type 11): IAGP from ClinVar PMID:11992261
- ALDH18A1 (aldehyde dehydrogenase 18 family member A1): IAGP from ClinVar PMID:25741868
- EHMT1 (euchromatic histone lysine methyltransferase 1): IAGP from ClinVar PMID:25741868; IAGP from ClinVar PMID:28492532
- CYP11A1 (cytochrome P450 family 11 subfamily A member 1): IAGP from ClinVar PMID:15507506
- TBX20 (T-box transcription factor 20): susceptibility, IAGP PMID:26675025
- LAMA5 (laminin subunit alpha 5): IAGP from ClinVar PMID:25741868
- FAT4 (FAT atypical cadherin 4): IAGP from ClinVar; IAGP from ClinVar PMID:25741868
- DNMT3A (DNA methyltransferase 3 alpha): IAGP from ClinVar PMID:25741868
- WWC3 (WWC family member 3): IAGP from ClinVar PMID:25741868
- DDX3X (DEAD-box helicase 3 X-linked): IAGP from ClinVar PMID:25741868
- PIGT (phosphatidylinositol glycan anchor biosynthesis class T): IAGP from ClinVar PMID:24906948
- COMMD8 (COMM domain containing 8): IAGP from ClinVar PMID:25741868
- GATA4 (GATA binding protein 4): IAGP from ClinVar PMID:15863664; IAGP PMID:21373748; IAGP PMID:27418595
- LRRC8A (leucine rich repeat containing 8 VRAC subunit A): IAGP from ClinVar PMID:25741868
- MYH6 (myosin heavy chain 6): EXP from CTD PMID:15735645; IAGP PMID:15735645; IAGP from ClinVar PMID:25741868
- SRRT (serrate, RNA effector molecule): IAGP from ClinVar PMID:25741868
- COL1A2 (collagen type I alpha 2 chain): IAGP from ClinVar PMID:16705691
- SMARCA4 (SWI/SNF related BAF chromatin remodeling complex subunit ATPase 4): IAGP from ClinVar PMID:25741868
- ABCC8 (ATP binding cassette subfamily C member 8): IAGP from ClinVar PMID:25741868
- FGFR3 (fibroblast growth factor receptor 3): IAGP from ClinVar PMID:10053006
- VARS2 (valyl-tRNA synthetase 2, mitochondrial): IAGP from ClinVar PMID:25741868
- KANSL1 (KAT8 regulatory NSL complex subunit 1): IAGP from ClinVar PMID:24056718
- RMND1 (required for meiotic nuclear division 1 homolog): IAGP from ClinVar PMID:23022099
- VPS13B (vacuolar protein sorting 13 homolog B): IAGP from ClinVar PMID:15141358
- DMD (dystrophin): IAGP from ClinVar PMID:25741868
- ACTA2 (actin alpha 2, smooth muscle): IAGP from ClinVar PMID:15138499
- MAP2K2 (mitogen-activated protein kinase kinase 2): IAGP from ClinVar PMID:17366577
- MEGF10 (multiple EGF like domains 10): IAGP from ClinVar PMID:25741868
- LAMA2 (laminin subunit alpha 2): IAGP from ClinVar PMID:28492532
- KRAS (KRas proto-oncogene, GTPase): IAGP from ClinVar PMID:16474405
- CEP120 (centrosomal protein 120): IAGP from ClinVar PMID:25251415; IAGP from ClinVar PMID:25741868
- HAAO (3-hydroxyanthranilate 3,4-dioxygenase): IAGP from ClinVar PMID:25741868
- DEAF1 (DEAF1 transcription factor): IAGP from ClinVar PMID:25741868
- ZNF532 (zinc finger protein 532): IAGP from ClinVar PMID:25741868
- CYP11B2 (cytochrome P450 family 11 subfamily B member 2): IAGP from ClinVar PMID:25741868
- INVS (inversin): IAGP from ClinVar PMID:12872123
- SPOP (speckle type BTB/POZ protein): IAGP from ClinVar PMID:25741868
- MED13L (mediator complex subunit 13L): IAGP from ClinVar PMID:25741868
- UBE2I (ubiquitin conjugating enzyme E2 I): IAGP from ClinVar PMID:25741868
- SBDS (SBDS ribosome maturation factor): IAGP from ClinVar PMID:12496757
- PEX1 (peroxisomal biogenesis factor 1): IAGP from ClinVar PMID:10447258
- SETBP1 (SET binding protein 1): IAGP from ClinVar PMID:25741868
- EXOSC9 (exosome component 9): IAGP from ClinVar PMID:25741868
- ACADVL (acyl-CoA dehydrogenase very long chain): IAGP from ClinVar PMID:17999356
- HCFC1 (host cell factor C1): IAGP from ClinVar PMID:28492532
- CUL9 (cullin 9): IAGP from ClinVar PMID:25741868
- BRAF (B-Raf proto-oncogene, serine/threonine kinase): IAGP from ClinVar PMID:16439621
- SCN4A (sodium voltage-gated channel alpha subunit 4): IAGP from ClinVar PMID:15596759; IAGP from ClinVar PMID:25741868
- LTBP4 (latent transforming growth factor beta binding protein 4): IAGP from ClinVar PMID:25741868
- KAT6A (lysine acetyltransferase 6A): IAGP from ClinVar PMID:17374998
- POGZ (pogo transposable element derived with ZNF domain): IAGP from ClinVar PMID:21518873
- NAA15 (N-alpha-acetyltransferase 15, NatA auxiliary subunit): IAGP from ClinVar PMID:25741868
- NPRL3 (NPR3 like, GATOR1 complex subunit): IAGP from ClinVar PMID:28492532
- KDM3B (lysine demethylase 3B): IAGP from ClinVar PMID:25741868
- SH3BP2 (SH3 domain binding protein 2): IAGP from ClinVar PMID:28492532
- ACTL6A (actin like 6A): IAGP from ClinVar PMID:25741868
- TRIP12 (thyroid hormone receptor interactor 12): IAGP from ClinVar PMID:25741868
- TSC1 (TSC complex subunit 1): IAGP from ClinVar PMID:22161988
- STIM1 (stromal interaction molecule 1): IAGP from ClinVar PMID:25741868
- PUF60 (poly(U) binding splicing factor 60): IAGP from ClinVar; IAGP from ClinVar PMID:18059478; IAGP from ClinVar PMID:25741868
- PHF6 (PHD finger protein 6): IAGP from ClinVar PMID:12415272
- KCNH1 (potassium voltage-gated channel subfamily H member 1): IAGP from ClinVar PMID:25741868
- XYLT2 (xylosyltransferase 2): IAGP from ClinVar PMID:26027496
- MSH6 (mutS homolog 6): IAGP from ClinVar PMID:15483016
- KYNU (kynureninase): IAGP from ClinVar PMID:25741868
- RAD51 (RAD51 recombinase): IAGP from ClinVar PMID:25741868
- PQBP1 (polyglutamine binding protein 1): EXP from CTD PMID:16740914; IAGP from ClinVar
- BMP4 (bone morphogenetic protein 4): susceptibility, IAGP PMID:25022354
- MN1 (MN1 proto-oncogene, transcriptional regulator): IAGP from ClinVar PMID:25741868
- DHCR7 (7-dehydrocholesterol reductase): IAGP from ClinVar PMID:10814720
- ISL1 (ISL LIM homeobox 1): susceptibility, IAGP PMID:24634231
- NOTCH1 (notch receptor 1): IAGP from ClinVar PMID:16025100
- SURF1 (SURF1 cytochrome c oxidase assembly factor): IAGP from ClinVar PMID:28492532
- TSC2 (TSC complex subunit 2): IAGP from ClinVar PMID:21572417; IAGP from ClinVar PMID:25741868
- UNC80 (unc-80 subunit of NALCN channel complex): IAGP from ClinVar PMID:16199547
- ATRX (ATRX chromatin remodeler): IAGP from ClinVar PMID:10995512
- SMC1A (structural maintenance of chromosomes 1A): IAGP from ClinVar PMID:17273969
- TBX2 (T-box transcription factor 2): IAGP from ClinVar PMID:25741868; IAGP PMID:30525309
- PMS2 (PMS1 homolog 2, mismatch repair system component): IAGP from ClinVar PMID:21376568
- HBB (hemoglobin subunit beta): IAGP from ClinVar PMID:15181845
- ERCC2 (ERCC excision repair 2, TFIIH core complex helicase subunit): IAGP from ClinVar PMID:25741868
- ZFPM2 (zinc finger protein, FOG family member 2): ISO PMID:25196150
- ADNP (activity dependent neuroprotector homeobox): IAGP from ClinVar; IAGP from ClinVar PMID:25741868
- ARID1A (AT-rich interaction domain 1A): IAGP from ClinVar PMID:25741868
- COQ8A (coenzyme Q8A): IAGP from ClinVar PMID:25741868
- NOTCH2 (notch receptor 2): IAGP from ClinVar PMID:16773578; IAGP from ClinVar PMID:19445024
- CYFIP1 (cytoplasmic FMR1 interacting protein 1): IAGP from ClinVar PMID:25741868
- MAGEL2 (MAGE family member L2): IAGP from ClinVar PMID:25741868
- MYLK (myosin light chain kinase): IAGP from ClinVar PMID:21055718
- ILDR1 (immunoglobulin like domain containing receptor 1): IAGP from ClinVar PMID:24033266
- SKI (SKI proto-oncogene): IAGP from ClinVar PMID:23023332
- CC2D2A (coiled-coil and C2 domain containing 2A): IAGP from ClinVar PMID:16199547

Genes annotated directly: IAGP from ClinVar (27):
- KMT2A (lysine methyltransferase 2A)
- EIF5A (eukaryotic translation initiation factor 5A)
- COL2A1 (collagen type II alpha 1 chain)
- SENP7 (SUMO specific peptidase 7)
- TAF1C (TATA-box binding protein associated factor, RNA polymerase I subunit C)
- PAFAH1B1 (platelet activating factor acetylhydrolase 1b regulatory subunit 1)
- ATP6AP1 (ATPase H+ transporting accessory protein 1)
- KDM5B (lysine demethylase 5B)
- AMOTL1 (angiomotin like 1)
- SHOC2 (SHOC2 leucine rich repeat scaffold protein)
- ZEB2 (zinc finger E-box binding homeobox 2)
- CIC (capicua transcriptional repressor)
- ARID1B (AT-rich interaction domain 1B)
- BAZ2B (bromodomain adjacent to zinc finger domain 2B)
- NRXN2 (neurexin 2)
- HNMT (histamine N-methyltransferase)
- TBX5 (T-box transcription factor 5)
- ACTG1 (actin gamma 1)
- ASXL1 (ASXL transcriptional regulator 1)
- KMT5B (lysine methyltransferase 5B)
- DYRK1A (dual specificity tyrosine phosphorylation regulated kinase 1A)
- MYRF (myelin regulatory factor)
- CHAMP1 (chromosome alignment maintaining phosphoprotein 1)
- CACNA1A (calcium voltage-gated channel subunit alpha1 A)
- KDM6A (lysine demethylase 6A)
- SLC35A2 (solute carrier family 35 member A2)
- KIF5B (kinesin family member 5B)

Further genes annotated to more specific terms (105):
- DNAH11 (dynein axonemal heavy chain 11)
- KIF7 (kinesin family member 7)
- VPS35L (VPS35 endosomal protein sorting factor like)
- DOK7 (docking protein 7)
- NAV2 (neuron navigator 2)
- CCND2 (cyclin D2)
- PIK3CA (phosphatidylinositol-4,5-bisphosphate 3-kinase catalytic subunit alpha)
- GNB1 (G protein subunit beta 1)
- FGFR1 (fibroblast growth factor receptor 1)
- AAR2 (AAR2 splicing factor)
- PCLO (piccolo presynaptic cytomatrix protein)
- EFTUD2 (elongation factor Tu GTP binding domain containing 2)
- TLL1 (tolloid like 1)
- CUL7 (cullin 7)
- ELN (elastin)
- EPHB4 (EPH receptor B4)
- PIEZO2 (piezo type mechanosensitive ion channel component 2)
- RAF1 (Raf-1 proto-oncogene, serine/threonine kinase)
- TYR (tyrosinase)
- ACTA1 (actin alpha 1, skeletal muscle)
- BMP5 (bone morphogenetic protein 5)
- NR1D2 (nuclear receptor subfamily 1 group D member 2)
- FOXF1 (forkhead box F1)
- SHH (sonic hedgehog signaling molecule)
- LOXHD1 (lipoxygenase homology PLAT domains 1)
- NTF3 (neurotrophin 3)
- SLC30A9 (solute carrier family 30 member 9)
- FOXP1 (forkhead box P1)
- AP4M1 (adaptor related protein complex 4 subunit mu 1)
- BMP2 (bone morphogenetic protein 2)
- DEPDC5 (DEP domain containing 5, GATOR1 subcomplex subunit)
- SOX5 (SRY-box transcription factor 5)
- SALL1 (spalt like transcription factor 1)
- PIGQ (phosphatidylinositol glycan anchor biosynthesis class Q)
- G6PC3 (glucose-6-phosphatase catalytic subunit 3)
- BICD2 (BICD cargo adaptor 2)
- IFT172 (intraflagellar transport 172)
- ASXL3 (ASXL transcriptional regulator 3)
- DHX9 (DExH-box helicase 9)
- SATB2 (SATB homeobox 2)
- DPYSL5 (dihydropyrimidinase like 5)
- IMPDH2 (inosine monophosphate dehydrogenase 2)
- SMAD4 (SMAD family member 4)
- GATA6 (GATA binding protein 6)
- CRIPT (CXXC repeat containing interactor of PDZ3 domain)
- AGO1 (argonaute RISC component 1)
- TGFB2 (transforming growth factor beta 2)
- PDHA1 (pyruvate dehydrogenase E1 subunit alpha 1)
- TLR9 (toll like receptor 9)
- KAT6B (lysine acetyltransferase 6B)
- LRP2 (LDL receptor related protein 2)
- GJA1 (gap junction protein alpha 1)
- TMEM208 (transmembrane protein 208)
- TPM1 (tropomyosin 1)
- MIPEP (mitochondrial intermediate peptidase)
- DOT1L (DOT1 like histone lysine methyltransferase)
- SMARCAL1 (SNF2 related chromatin remodeling annealing helicase 1)
- CNTN6 (contactin 6)
- ACTC1 (actin alpha cardiac muscle 1)
- NAA30 (N-alpha-acetyltransferase 30, NatC catalytic subunit)
- TECPR1 (tectonin beta-propeller repeat containing 1)
- SHOX (SHOX homeobox)
- WASHC5 (WASH complex subunit 5)
- RNASEH2B (ribonuclease H2 subunit B)
- SON (SON DNA and RNA binding protein)
- PCGF2 (polycomb group ring finger 2)
- TXNL4A (thioredoxin like 4A)
- ABCC9 (ATP binding cassette subfamily C member 9)
- KDM5A (lysine demethylase 5A)
- AFF4 (ALF transcription elongation factor 4)
- AGO2 (argonaute RISC catalytic component 2)
- MT-TL1 (mitochondrially encoded tRNA leucine 1 (UUA/G))
- TCOF1 (treacle ribosome biogenesis factor 1)
- TBX19 (T-box transcription factor 19)
- MSTO1 (misato mitochondrial distribution and morphology regulator 1)
- MRTFB (myocardin related transcription factor B)
- CDH23 (cadherin related 23)
- FLNC (filamin C)
- COL4A2 (collagen type IV alpha 2 chain)
- SMARCE1 (SWI/SNF related BAF chromatin remodeling complex subunit E1)
- CRELD1 (CRELD disulfide isomerase 1)
- CENPF (centromere protein F)
- KLHL7 (kelch like family member 7)
- CCDC22 (CCC complex scaffolding subunit CCDC22)
- AHCY (adenosylhomocysteinase)
- MKS1 (MKS transition zone complex subunit 1)
- SETD5 (SET domain containing 5)
- COL1A1 (collagen type I alpha 1 chain)
- SALL4 (spalt like transcription factor 4)
- TUBB (tubulin beta class I)
- TSPEAR (thrombospondin type laminin G domain and EAR repeats)
- GRIA4 (glutamate ionotropic receptor AMPA type subunit 4)
- GLYR1 (glyoxylate reductase 1 homolog)
- MTFMT (mitochondrial methionyl-tRNA formyltransferase)
- ADAMTS3 (ADAM metallopeptidase with thrombospondin type 1 motif 3)
- RECQL4 (RecQ like helicase 4)
- COL3A1 (collagen type III alpha 1 chain)
- MDFIC (MyoD family inhibitor domain containing)
- LARP7 (La ribonucleoprotein 7, transcriptional regulator)
- BMP7 (bone morphogenetic protein 7)
- HADHB (hydroxyacyl-CoA dehydrogenase trifunctional multienzyme complex subunit beta)
- FBXL4 (F-box and leucine rich repeat protein 4)
- CCN1 (cellular communication network factor 1)
- AGO4 (argonaute RISC component 4)
- LZTR1 (leucine zipper like post translational regulator 1)

Disease: atrial heart septal defect
A heart septal defect located in in the septum that separates the two atria of the heart.
Identifier: DOID:1882
Synonyms: atrial septal defect; atrial septal defects; atrioseptal defect; auricular septal defect; congenital atrial septal defect; interatrial septal defect
Parent terms: is a heart septal defect
Child terms with annotated genes: atrioventricular septal defect (29); rapadilino syndrome (1); Holt-Oram syndrome (3); Ritscher-Schinzel syndrome (5); central conducting lymphatic anomaly (2); atrial heart septal defect 1 (7); atrial heart septal defect 2 (1); atrial heart septal defect 3 (1); atrial heart septal defect 4 (1); atrial heart septal defect 5 (1); atrial heart septal defect 6 (1); atrial heart septal defect 7 (1); atrial heart septal defect 8 (2); atrial heart septal defect 9 (1); patent foramen ovale (99); Oculootofacial Dysplasia (1); Atrial Septal Defect, Secundum Type (1); Dursun Syndrome (1); Atrial Septal Defect with Atrioventricular Conduction Defects (1)
